# Situs Inversus Totalis MP:0011252

Organism: Mus musculus
Source: Enrichr library MGI Mammalian Phenotype Level 4 2024
Set type: genes associated with a phenotype
Resource: http://www.informatics.jax.org/

Genes (22):
- Nek8 (NIMA (never in mitosis gene a)-related expressed kinase 8)
- Dnai2 (dynein axonemal intermediate chain 2)
- Dnaaf3 (dynein, axonemal assembly factor 3)
- Pskh1 (protein serine kinase H1)
- Dnai1 (dynein axonemal intermediate chain 1)
- Odad2 (outer dynein arm docking complex subunit 2)
- Enkur (enkurin, TRPC channel interacting protein)
- Cfap45 (cilia and flagella associated protein 45)
- Drc1 (dynein regulatory complex subunit 1)
- C1ORF127
- Bicc1 (BicC family RNA binding protein 1)
- Dnah11 (dynein, axonemal, heavy chain 11)
- Foxj1 (forkhead box J1)
- Ccdc39 (coiled-coil domain containing 39)
- Dnaaf4 (dynein axonemal assembly factor 4)
- Ap1b1 (adaptor protein complex AP-1, beta 1 subunit)
- Dnaaf2 (dynein, axonemal assembly factor 2)
- Pierce1 (piercer of microtubule wall 1)
- Odad3 (outer dynein arm docking complex subunit 3)
- Dnah5 (dynein, axonemal, heavy chain 5)
- Dctn5 (dynactin 5)
- Daw1 (dynein assembly factor with WDR repeat domains 1)
